Organism: Sus scrofa
Source: Gene Ontology annotations
Aspect: biological process
Evidence codes: IEA electronic annotation

Genes annotated directly (1):
- ECHDC3 (enoyl-CoA hydratase domain containing 3): involved in, IEA

Further genes annotated to more specific terms (10):
- PTPN11 (protein tyrosine phosphatase non-receptor type 11)
- C1QTNF12 (C1q and TNF related 12)
- ERFE (erythroferrone)
- NR1H4 (nuclear receptor subfamily 1 group H member 4)
- IRS1 (insulin receptor substrate 1)
- ZBTB7B (zinc finger and BTB domain containing 7B)
- CTSD (cathepsin D)
- PTPN1 (protein tyrosine phosphatase non-receptor type 1)
- INS (insulin)
- IGF2 (insulin like growth factor 2)

GO term: positive regulation of cellular response to insulin stimulus
Any process that activates or increases the frequency, rate or extent of cellular response to insulin stimulus.
Identifier: GO:1900078
Synonyms: up regulation of cellular response to insulin stimulus; up-regulation of cellular response to insulin stimulus; upregulation of cellular response to insulin stimulus
Parent terms: is a positive regulation of cellular process; is a positive regulation of response to stimulus; is a regulation of cellular response to insulin stimulus
Regulates: positively regulates cellular response to insulin stimulus
Child terms with annotated genes: positive regulation of insulin receptor signaling pathway (10)
